Gene set: polyangiitis
Species: Homo sapiens
Database: Harmonizome dataset GeneRIF Biological Term Annotations
Set type: biological term
Association: gene-biological term associations from literature-supported statements describing functions of genes
Measurement: association by literature curation

Genes (19):
CA3 MPO IL2RA PTPN22 TLR4 SERPINA1 PRTN3 HLA-DRB1 CCR4 HLA-DPB1 FCGR3B ICAM1 CCR6 SELE TLR2 CX3CL1 LILRA2 TLR9 SEMA6A
